GO term: detection of stimulus
Species: Rattus norvegicus
Database: Gene Ontology annotations
Description: The series of events in which a stimulus is received by a cell or organism and converted into a molecular signal.
Identifier: GO:0051606
Synonyms: stimulus detection
Parent terms: is a response to stimulus
Child terms with annotated genes: detection of external stimulus (153); detection of abiotic stimulus (152); detection of chemical stimulus (1367); detection of biotic stimulus (39); detection of stimulus involved in sensory perception (1433)
Aspect: biological process
Further genes annotated only to more specific terms: 1532
Evidence codes: IBA biological aspect of ancestor; IEA electronic annotation; ISO sequence orthology; ISS sequence or structural similarity

Genes annotated directly (4):
- Cadm1 (cell adhesion molecule 1): involved in, ISS; IBA; ISO
- Crtam (cytotoxic and regulatory T cell molecule): involved in, IEA; ISO
- Pkd2l1 (polycystin 2 like 1, transient receptor potential cation channel): involved in, IEA
- Tlr4 (toll-like receptor 4): involved in, IEA
